THAP8 (THAP domain containing 8)
Homo sapiens, ChEA3 tissue library, hematopoietic

Content: genes co-expressed with the factor in samples of this tissue

Co-expressed genes (300):
AC096582.9, XTBD1P2, PTP4A1P3, UPK3BP1, OR9K1P, MED28P7, IL9RP3, RP11-736I10.2, CNMD, MNMIP1, RP13-39P12.2, NDUFA5P10, HNRNPCP7, RP11-96J19.1, RPL23AP52, FRMD6, IMMP1LP1, PRUNE1P1, SACS, MPP3, CTD-2313N18.7, CXCL17, GSTM2P1, RP4-764D2.1, NEDD4L,
RPL3P6, RP11-356I18.1, NIP7P2, RP4-612C19.1, SRPK2, GABRR1, FASTKD1, ZNF41, TRANK1, FBP2, SRPK2P1, RASSF7, RHBDD2, RHOQP3, MDGA1, RARRES2P1, NDUFA5P1, XKR6, MANEA, TRIM60P14, FAM133A, RP11-885B4.2, MRPS6, EGLN2, AP000436.4,
AAMP, PSMC1P12, GM2A, RP11-114H24.4, IMPDH1, RP11-366M4.11, GALC, SCAF8, ARHGAP31, SUPT20H, RP11-332O19.2, GLRX2, COPE, PLTP, GNG2, RP11-145E5.5, ARFIP1, TRAV8-3, TTC4, ACAD9, WDR41, GTF2H4, NR2F6, UMAD1, SH3BGRL2,
SRP54, SURF6, POLDIP2, DAP, FAH, NFE2, CNOT1, CTC-459F4.6, DNAJC19P6, SMIM5, AL590762.11, SLC19A1, EXOSC4, PEBP1, BDH2P1, SMIM15, NUP133, DPF2, FAM169A, TOB2, TRMT11, PCYT2, RER1, CTNNA3, GET3,
ALKBH8, PARP16, ISOC2, PPIAP33, PDIA3, RBM42, CFL1, NRSN2, AP2M1, TBL3, CICP14, PYCR2, HNRNPA1P57, DLAT, PLIN3, NRDC, ZBTB8OSP2, TRIAP1, LMAN2, SLC25A6, ARAF, CIDEB, WDR18, LRFN4, GFI1B,
ECEL1P2, ACO2, MMACHC, CYB5R3, ACTB, TMEM109, TRAF7, CDK4, NMI, VPS41, GPAA1, PPIAP3, PRMT1, NUCB1, GCNT2P1, MIF, FAM114A2, AC009022.1, GS1-259H13.13, GPS1, MRM1, TWF2, ARPC1B, FARSA, NAPRT,
FAM86C2P, TFCP2, PITPNB, UCKL1, NCAPH, MMP23A, PSMF1, RP11-613F7.1, MAOB, AC010733.5, RP1-232L22__B.1, RP11-960H2.1, TSSC4, ELOVL1, NT5C, NPHP4, RP4-552O12.1, MLF2, PES1, GOPC, PFN1, ZNF17, CBR1, SF3B4, PSMD8,
PMVK, MDH2, RP11-211A18.2, EIF3F, CTD-2301A4.1, TRAPPC3, DOK1, POLR2E, DGCR2, CLPTM1, LMF2, CIAO1, EIF5A, SNRPB, LY6E, MRPL12, RP11-146F11.2, EIF4EP2, PYCR1, USP5, SCYL1, TMED9, SKP1P1, CERS2, SINHCAFP2,
DNASE1L2, TMEM129, MPG, ESRRAP2, RP4-718P11.1, POLRMT, AC098614.1, TMEM238, CLEC14A, PC, SLC52A2, CHCHD2, SDHAP3, PRPF31, EIPR1, TCTA, WBP1LP2, S1PR4, POLDIP3, TMEM240, CHMP1A, NOSIP, IKBKG, NDUFA10, ENOPH1,
SNRPA, DRAP1, CDC27P1, EIF3G, SND1, NME2, PTGES3, DERA, RTCB, BCKDK, ALDOA, OAZ1, RPL31P3, UROS, RPL26P37, PRPF6, TSPYL4, TMEM250, MED16, HSF2, NACA, OPRL1, GJA1P1, SNAPC2, ZBED1,
PSMB1, MCRS1, RNPS1P1, ATP13A1, EXO5, SNAI3, RNASE1, PLEKHA8, DPP7, GPX4, SEC61A1, FAM50A, PPP1CA, TRAPPC1, XPOTP1, UBE2M, CHTF8, EEF1D, CAPN1, TUFM, TOE1, FAM81B, AP1S1, SLC35B3, SIX5,
RPL28, UBL4A, SUFU, SAE1, ADRM1, PCBP1, PRDX5, ADISSP, CORO1B, TMEM161A, BSG, MTHFSD, CALM3, GANAB, RP11-144C15.2, SLC29A1, POR, FLYWCH2, PTPRCAP, URM1, KLHDC3, CATSPERH, SIGLEC7, RPS5, FBXW5
